ERIBULIN MESYLATE
Homo sapiens, Harmonizome dataset DGIdb Drug Targets 2026

Link: https://dgidb.org/results?searchType=drug&searchTerms=ERIBULIN MESYLATE
Set type: drug
Association: protein-drug associations by data aggregation and curation
Measurement: association by data aggregation

Genes (16):
- CYP3A4 (cytochrome P450 family 3 subfamily A member 4)
- TUBA1C (tubulin alpha 1c)
- TUBB2B (tubulin beta 2B class IIb)
- TUBA3E (tubulin alpha 3e)
- TUBA3C (tubulin alpha 3c)
- TUBB4A (tubulin beta 4A class IVa)
- TUBA4A (tubulin alpha 4a)
- TUBB3 (tubulin beta 3 class III)
- TUBB6 (tubulin beta 6 class V)
- TUBB8 (tubulin beta 8 class VIII)
- TUBA1B (tubulin alpha 1b)
- TUBA1A (tubulin alpha 1a)
- TUBB4B (tubulin beta 4B class IVb)
- TUBB2A (tubulin beta 2A class IIa)
- TUBB1 (tubulin beta 1 class VI)
- TUBB (tubulin beta class I)
